Hypospadias familial
Homo sapiens, Enrichr library Rare Diseases GeneRIF ARCHS4 Predictions

Set type: genes associated with a disease
Resource: https://www.ncbi.nlm.nih.gov/gene/about-generif

Genes (200):
ACACA, ACTN4, AHCY, AKT1, ALYREF, ANKRD52, AP1S1, AP3D1, APH1A, ATAD3A, BAG6, BLTP2, CAD, CBX2, CCAR2, CDC20, CDC42BPB, CDK16, CENPB, CERS2, CHD4, CHERP, CIMIP2B, CLUH, CNOT3,
CTNNA1, CTNNAL1, CYP11A1, CYP11B1, CYP17A1, CYP21A2, DAG1, DDB1, DDR1, DDX54, DHCR7, DYNC2I2, E2F1, EEF1G, EEF2, EIF3B, EIF3C, EIF4G1, EIF4H, EPHB4, EPHX1, ERF, FBXL19, FDXR, FGFRL1,
FKBP4, FOXA1, FOXM1, FREM2, FUBP3, GANAB, GATAD2A, GCN1, GIPC1, GTF2I, GTF3C1, H2AX, HDGF, HDLBP, HNRNPAB, HNRNPK, HNRNPL, HNRNPUL1, HSD3B2, HUWE1, ICMT, ILF3, INCENP, INTS1, IPO4,
IRAK1, JPT2, KDELR1, KDM5C, KHDRBS1, KHSRP, KIFC1, KPNB1, KRT18, LARP1, LDLR, LMNB1, LMNB2, LONP1, LRP5, LRRC59, LSR, MAZ, MCM2, MCM4, MDK, MLEC, MTA1, MYBBP1A, MYBL2,
NACC1, NCAPD2, NECTIN2, NELFB, NHSL3, NME2, NONO, NT5DC2, NUMA1, NUP205, OBSL1, PCNX3, PES1, PGAM1, PIK3R2, PKM, PLXNB2, POLD1, POR, PPM1G, PPP5C, PRC1, PRKCSH, PRMT1, PRPF19,
PRPF8, PRRC2A, PRRC2B, PSMD3, PTBP1, PTMS, PTPA, PTPRF, PYCR1, RAD23B, RAI1, RANGAP1, RBM15B, RCC2, REPIN1, RPL7A, RPL8, RPS10, RPS17, SACK1H, SAPCD2, SCAF1, SCAP, SCARB1, SCRIB,
SENP3, SERPINA5, SF3B3, SHMT2, SHROOM3, SLC25A10, SLC39A1, SLC39A7, SLC4A2, SMARCA4, SMARCD1, SMARCD2, SMG5, SMO, SMPD4, SND1, SNRNP200, SNRPA, SPINDOC, SREBF2, SSRP1, STAR, STIP1, SULT2A1, TBC1D16,
TBX3, TCF3, TM7SF2, TOMM40, TRAF4, TRAF7, TRAP1, TRIM28, TRRAP, TTLL12, TUBB4B, U2AF2, UBA1, UBE2S, UNC119B, UPF1, USP5, VARS1, VAV2, VCP, WDR5, ZC3H7B, ZMYM3, ZNF598, ZNF664
